regulation of RNA metabolic process
Mus musculus, Gene Ontology annotations

Any process that modulates the frequency, rate or extent of the chemical reactions and pathways involving RNA.

Identifier: GO:0051252
Synonyms: regulation of RNA metabolism
Parent terms: is a regulation of nucleobase-containing compound metabolic process; is a regulation of macromolecule metabolic process
Regulates: regulates RNA metabolic process
Child terms with annotated genes: regulation of mitochondrial RNA catabolic process (5); regulation of RNA stability (218); negative regulation of RNA metabolic process (1493); positive regulation of RNA metabolic process (1902); regulation of ribonuclease activity (8); regulation of rRNA catabolic process (1); regulation of mRNA metabolic process (347); regulation of tRNA metabolic process (13); regulation of rRNA processing (16); regulation of miRNA metabolic process (94); regulation of RNA biosynthetic process (3194)
Aspect: biological process
Further genes annotated only to more specific terms: 3480
Evidence codes: IEA electronic annotation; IGI genetic interaction; IMP mutant phenotype; ISO sequence orthology; ISS sequence or structural similarity

Genes annotated directly (10):
- Zbtb48 (zinc finger and BTB domain containing 48): involved in, ISS; IEA; ISO
- Sart3 (squamous cell carcinoma antigen recognized by T cells 3): acts upstream of or within, ISO | involved in, IEA; ISO
- Dicer1 (dicer 1, ribonuclease type III): acts upstream of or within, IMP PMID:17613256
- Usp15 (ubiquitin specific peptidase 15): acts upstream of or within, ISO | involved in, IEA; ISO
- Rnasel (ribonuclease L (2', 5'-oligoisoadenylate synthetase-dependent)): involved in, IEA
- Nucleolin (nucleolin multifunctional protein): involved in, IEA
- Nova2 (NOVA alternative splicing regulator 2): acts upstream of or within, IGI with Nova1 PMID:23359859 | involved in, ISS; IEA; ISO
- Tut1 (terminal uridylyl transferase 1, U6 snRNA-specific): involved in, IEA; ISO
- Nova1 (NOVA alternative splicing regulator 1): acts upstream of or within, IGI with Nova2 PMID:23359859
- Rbm39 (RNA binding motif protein 39): involved in, IEA
